# Human adenovirus 2 E3 gp19K

Organism: Homo sapiens
Source: Enrichr library Virus-Host PPI P-HIPSTer 2020
Set type: human proteins that interact, or are predicted to interact, with a virus or viral protein
Resource: http://phipster.org/

Genes (54):
A8MT79, ARRB2, AZGP1, B2M, BAG3, CD1C, CD8A, CTNNB1, DHX9, ELAVL1, EZR, FCGRT, FN1, GRB2, HFE, HLA-A, HLA-B, HLA-C, HLA-DMA, HLA-DMB, HLA-DOA, HLA-DPA1, HLA-DQA2, HLA-DQB2, HLA-DRA,
HLA-DRB1, HLA-DRB3, HLA-E, HLA-F, HLA-G, HLA-H, ITGA4, KIR3DS1, LILRB1, LILRB2, MICA, MSN, PSMD4, RAET1G, RAET1L, SIRT1, SMAD3, SRC, STAT1, STAT3, TAPBP, TAPBPL, TERF1, TERF2, TUBA1A,
TUBB, ULBP1, ULBP2, VCAM1
